Organism: Homo sapiens
Source: MSigDB 2026.2.Hs, Reactome pathways

Members (7):
IL1RAP IL36A IL36B IL36G IL36R IL36RN IL38

Gene set: REACTOME_INTERLEUKIN_36_PATHWAY
Interleukin-36 pathway
Exact source: R-HSA-9014826
